Organism: Homo sapiens
Source: Gene Ontology annotations
Aspect: biological process
Evidence codes: IEA electronic annotation; IMP mutant phenotype

Genes annotated directly (1):
- CLEC14A (C-type lectin domain containing 14A): involved in, IMP PMID:27991863; IEA

GO term: vascular endothelial growth factor receptor-3 signaling pathway
The series of molecular signals initiated by a ligand binding to a vascular endothelial growth factor receptor-3 (VEGFR-3) on the surface of a target cell, and ending with the regulation of a downstream cellular process, e.g. transcription.
Identifier: GO:0036325
Synonyms: FLT4 signaling pathway; VEGFR-3 signaling pathway; VEGFR3 signaling pathway
Parent terms: is a vascular endothelial growth factor receptor signaling pathway
